Zfp534 (zinc finger protein 534)
Mus musculus, DoRothEA, low-confidence levels D and E

Confidence scale: A (highest, curated) to E (lowest, predicted from motifs or co-expression)

Confidence E, positive mode of regulation (220):
2510002D24Rik, 4933405L10Rik, 4933427D14Rik, Aamdc, Acbd4, Add1, Aip, Akt3, Alkbh1, Ampd3, Amz2, Anapc16, Anks3, Apbb1, Arhgap10, Arhgef17, Arhgef25, Arl3, Arl6ip4, Bivm, Brd3os, Cacnb1, Caml, Cbx7, Ccnb1ip1,
Cdadc1, Cdipt, Cdk9, Cdkn1b, Cep68, Cers5, Cfap36, Cln5, Clpb, Commd6, Copg1, Cramp1, Crtap, Crtc3, Cry2, Cryzl1, Csnk1e, Ctsb, Ctsf, Czib, Dcp1b, Dhcr7, Dipk1b, Dnajc18, Dph7,
Dtx3, Efemp2, Efhd1, Eid2b, Eif3f, Eif3g, Eif3h, Eif3l, Eif4enif1, Emd, Enkd1, Eno2, Epc1, Ercc5, Evc2, Ezh1, Fbxo31, Fbxw4, Fcgr2b, Fcgr3, Fkbp8, Flt3l, Fmc1, Fxyd1, Gon4l,
Gprasp1, Grik5, Gtf2ird2, H2aj, H2az2, Habp4, Hand2, Helq, Hid1, Hrc, Il11ra1, Il11ra2, Ilkap, Ing1, Inpp5a, Iscu, Kank2, Kat8, Klhdc1, Lama5, Lamb2, Lgi4, Lims2, Lrch1, Lrch2,
Maf1, Magi2, Maml1, Map3k3, Map7d3, Mast2, Mecp2, Mill1, Mill2, Mob2, Mrps21, Mutyh, Naca, Nacad, Negr1, Nek9, Nenf, Nfatc4, Ngdn, Npr2, Nr2f2, Nt5c3b, Numbl, P4hb, Parl,
Parp6, Pcbp4, Pcnp, Pde1a, Pfdn5, Phf1, Phf2, Piwil4, Pkd2, Plcg1, Pou6f1, Ppif, Ppp1r3f, Prkra, Prpf3, Prrt1, Rab11fip3, Radil, Rbm47, Rgs11, Rnf180, Rnf5, Rpl14, Rpl19, Rpl22,
Rpl29, Rpl37, Rpl4, Rps25, Rps27rt, Rragb, Rras, Sarnp, Scamp2, Scmh1, Sgf29, Slc25a38, Snrpn, Sobp, Sorbs3, Spata6, Spry2, Ssbp2, St6galnac6, Stmn4, Taf3, Tars3, Tcea2, Tceal1, Terf2ip,
Thap7, Thoc1, Thyn1, Timm9, Tmem240, Tmem50b, Tmem8b, Tmod2, Tnfsf12, Tns2, Tomm7, Trpc1, Trpv4, Tsc22d1, Tspyl2, Ttf1, Tubg2, Tulp3, Uimc1, Usp13, Uvrag, Vamp2, Vdac1, Vps72, Wnt6,
Xpa, Zbtb4, Zc3h10, Zcwpw1, Zfand1, Zfp2, Zfp251, Zfp28, Zfp358, Zfp438, Zfp637, Zfp647, Zfp7, Zfp763, Zfp9, Zkscan14, Zkscan17, Zrsr2-ps1, Zscan18, Zscan21
